423 min post first-cleavage Ce
Caenorhabditis elegans, WormBase development annotations

The time period encompassing the 423rd minute post first cleavage at 20 Centigrade with respect to Sulston's lineage tree.

Identifier: WBls:0000534
Parent terms: is a occurrent; is a C. elegans life stage occurring during 1.5-fold embryo; part of 1.5-fold embryo Ce

Genes expressed at this stage: WBPaper00040986 (56):
- alr-1 (Homeobox ARX homolog alr-1)
- ama-1 (DNA-directed RNA polymerase II subunit RPB1)
- attf-4 (AT hook-containing protein attf-4)
- C25D7.10 (TPT domain-containing protein)
- C50F7.5 (Basic proline-rich protein)
- cdc-5L (Cell division cycle 5-like protein)
- ceh-16 (Homeobox protein engrailed-like ceh-16)
- ceh-21 (Homeobox protein ceh-21)
- ceh-41 (Homeobox domain-containing protein)
- ceh-43 (Homeobox domain-containing protein;Homeobox protein ceh-43)
- ceh-6 (Homeobox protein ceh-6)
- cep-1 (Transcription factor cep-1)
- cnd-1 (Neurogenic differentiation factor 1)
- dhhc-10 (Palmitoyltransferase)
- die-1 (C2H2-type domain-containing protein)
- dsl-1 (Delta-like protein dsl-1)
- egl-27 (Egg-laying defective protein 27;GATA-type domain-containing protein)
- egl-5 (Homeobox protein egl-5)
- elt-1 (GATA-type domain-containing protein;Transcription factor elt-1)
- elt-6 (Transcription factor elt-6)
- eor-1 (C2H2-type domain-containing protein;Zinc finger protein)
- F21D5.9 (C2H2-type domain-containing protein)
- fkh-4 (Forkhead box protein fkh-4)
- gadr-1 (pseudo)
- ges-1 (Gut esterase 1)
- glp-1 (glp-1/Notch intracellular domain)
- lin-26 (Transcription factor lin-26)
- lin-39 (Homeobox protein lin-39)
- lsy-27 (Zinc finger protein lsy-27)
- mab-5 (Homeobox protein mab-5)
- madf-10 (MADF domain-containing protein)
- mnm-2 (Zinc finger protein mnm-2)
- moe-3 (CCCH-type zinc finger protein moe-3)
- myrf-2 (Myelin regulatory factor homolog 2, N-terminal)
- nfyb-1 (Nuclear transcription factor Y subunit nfyb-1)
- nhr-171 (Nuclear receptor domain-containing protein)
- nhr-23 (Nuclear hormone receptor family member nhr-23)
- nhr-25 (Nuclear hormone receptor family member nhr-25)
- nhr-49 (NR LBD domain-containing protein;Nuclear hormone receptor family member nhr-49)
- nhr-68 (NR LBD domain-containing protein;Nuclear hormone receptor family member nhr-68)
- nhr-69 (Nuclear hormone receptor family member nhr-69)
- pal-1 (Homeobox protein pal-1)
- pgp-3 (Multidrug resistance protein pgp-3)
- pha-4 (Defective pharyngeal development protein 4)
- R144.3 (C2H2-type domain-containing protein)
- rad-54.L2 (Helicase ARIP4;Helicase ATP-binding domain-containing protein)
- rbm-26 (C3H1-type domain-containing protein;RRM domain-containing protein)
- saeg-2 (Suppressor of activated egl-4 protein 2)
- sdz-28 (BTB domain-containing protein)
- sup-37 (C2H2-type domain-containing protein)
- swsn-7 (ARID domain-containing protein;SWI/SNF chromatin remodeling complex subunit swsn-7)
- tbx-8 (T-box transcription factor tbx-8)
- tps-2 (Alpha,alpha-trehalose-phosphate synthase;Trehalose-6-phosphate phosphatase C-terminal domain-containing protein)
- ttx-3 (LIM/homeobox protein ttx-3)
- unc-130 (Forkhead box protein unc-130)
- zip-8 (bZIP transcription factor 8)
